Relations of Homo sapiens AMACR in curated interaction databases, through Pathway Commons

AMACR interacts with AARS2 (BioGRID) [PMID 33961781]; ACSF2 (BioGRID) [PMID 33961781]; ACSF3 (BioGRID) [PMID 33961781]; ALDH18A1 (BioGRID) [PMID 33961781]; APEX1 (BioGRID) [PMID 28986522]; BCKDHA (BioGRID) [PMID 33961781]; BCKDK (BioGRID) [PMID 33961781]; CDK5RAP1 (BioGRID) [PMID 33961781]; CLPX (BioGRID) [PMID 33961781]; COASY (BioGRID) [PMID 33961781]; COQ6 (BioGRID) [PMID 33961781]; COQ8B (BioGRID) [PMID 33961781]; CPT2 (BioGRID) [PMID 33961781]; CYP24A1 (BioGRID) [PMID 33961781]; DARS2 (BioGRID) [PMID 33961781]; DCAF4 (BioGRID) [PMID 30945288]; EARS2 (BioGRID) [PMID 33961781]; ELAC2 (BioGRID) [PMID 33961781]; FASTKD1 (BioGRID) [PMID 33961781]; FECH (BioGRID) [PMID 33961781]; FKBP5 (IntAct/BioGRID) [PMID 28514442, 33961781]; FPGS (BioGRID) [PMID 33961781]; GATB (BioGRID) [PMID 33961781]; GLS (BioGRID) [PMID 33961781]; GTPBP10 (BioGRID) [PMID 33961781].
AMACR interacts with GTPBP6 (BioGRID) [PMID 33961781]; GUF1 (BioGRID) [PMID 33961781]; HARS2 (BioGRID) [PMID 33961781]; HDHD5 (BioGRID) [PMID 33961781]; HNF4A (BIND) [PMID 14988562]; HSP90AA5P (IntAct/BioGRID) [PMID 28514442, 33961781]; HSPD1 (BioGRID) [PMID 33961781]; LARS2 (BioGRID) [PMID 33961781]; METTL15 (BioGRID) [PMID 33961781]; MMUT (BioGRID) [PMID 33961781]; MRPL16 (BioGRID) [PMID 33961781]; MTG2 (BioGRID) [PMID 33961781]; MTHFD1L (BioGRID) [PMID 33961781]; MTIF2 (BioGRID) [PMID 33961781]; MTO1 (BioGRID) [PMID 33961781]; NDUFA10 (BioGRID) [PMID 33961781]; NDUFAF1 (BioGRID) [PMID 33961781]; NSUN4 (BioGRID) [PMID 33961781]; PC (BioGRID) [PMID 33961781]; PCCB (BioGRID) [PMID 33961781]; PEX5 (BioGRID) [PMID 20178365]; PIPSL (BioGRID) [PMID 33961781]; POLG (BioGRID) [PMID 33961781]; POLRMT (BioGRID) [PMID 33961781]; PPOX (BioGRID) [PMID 33961781].
AMACR interacts with PRORP (BioGRID) [PMID 33961781]; PSME3 (BioGRID) [PMID 33961781]; PSME3IP1 (BioGRID) [PMID 33961781]; PSMG3 (IntAct/BioGRID) [PMID 28514442, 33961781]; PSMG4 (IntAct/BioGRID) [PMID 28514442, 33961781]; PTCD1 (BioGRID) [PMID 33961781]; PUS1 (BioGRID) [PMID 33961781]; RSAD1 (BioGRID) [PMID 33961781]; SARDH (BioGRID) [PMID 33961781]; SDR39U1 (BioGRID) [PMID 33961781]; TARS2 (BioGRID) [PMID 33961781]; TBRG4 (BioGRID) [PMID 33961781]; TMLHE (BioGRID) [PMID 33961781]; VARS2 (BioGRID) [PMID 33961781]; VWA8 (BioGRID) [PMID 33961781]; YARS2 (BioGRID) [PMID 33961781].